fascicle
Drosophila melanogaster, FlyBase phenotype annotations (phenotypic class, or the anatomical structure affected)

A tract of the central nervous system that does not cross the midline.

Identifier: FBbt:00007426
Synonyms: ipsilateral tract
Parent terms: is a tract
Child terms with annotated genes: lateral cervical tract (2); antennal lobe tract (1); connective (133); lateral medial fascicle (1)

Genes whose perturbation gives this phenotype (34):
- babo (baboon): babo<9> (somatic clone) PMID:16437159
- chb (chromosome bows): chb<P4> PMID:20498300
- DAAM (Dishevelled Associated Activator of Morphogenesis): DAAM<Ex68> PMID:19052223
- ems (empty spiracles): ems<3> (somatic clone) PMID:17314131
- Fas2 (Fasciclin 2): Fas2<EB112> (somatic clone) PMID:11807033
- Fkbp59 (FK506-binding protein 59kD): Fkbp59<k00424> PMID:7789767
- gcm (glial cells missing): gcm<ΔP1> (embryonic stage) PMID:10603355
- HGTX (HGTX): HGTX<UAS.cSa> PMID:19232326
- hoip (hoi-polloi): hoip<k07104> PMID:7789767
- InR (Insulin-like receptor): InR<242> PMID:7628438; InR<31> PMID:7628438; InR<327> PMID:7628438; 2 more
- LanA (Laminin A): LanA<9-32> PMID:12040052
- lz (lozenge): lz<3> PMID:10993675
- mbl (muscleblind): mbl<k07103> PMID:7789767
- mew (multiple edematous wings): mew<M6> PMID:12040052
- mys (myospheroid): mys<1> PMID:12040052
- N (Notch): N<55e11> (somatic clone) PMID:19782677; N<l1N-ts1> (conditional ts) PMID:12606283
- obx (obelix): obx<k08142> PMID:7789767
- Ptp52F (Protein tyrosine phosphatase 52F): Ptp52F<EP> PMID:17560973
- put (punt): put<Δ61> (somatic clone) PMID:16437159
- robo1 (roundabout 1): robo1<unspecified> PMID:12040052; robo1<1> (embryonic stage) PMID:12040057
- robo2 (roundabout 2): robo2<8> PMID:18273400
- S (Star): S<k09531> PMID:7789767; S<k09530> PMID:7789767
- scb (scab): scb<unspecified> PMID:12040052
- Sdc (Syndecan): Sdc<23> (ectopic, embryonic stage) PMID:19574454
- shn (schnurri): shn<k16131> PMID:7789767
- sli (slit): sli<unspecified> PMID:12040052; sli<2> PMID:23720041; sli<2> PMID:12040052
- slp1 (sloppy paired 1): slp1<hs.PC> (embryonic stage 17, heat sensitive) PMID:17091489
- slp2 (sloppy paired 2): slp2<hs.PC> (embryonic stage 17, heat sensitive) PMID:17091489
- Smox (Smad on X): Smox<1> (somatic clone) PMID:16437159
- Src42A (Src oncogene at 42A): Src42A<E1> PMID:23283343
- Tig (Tiggrin): Tig<x> PMID:12040052
- vkg (viking): veg<k07228> PMID:7789767; veg<k03402> PMID:7789767
- vnd (ventral nervous system defective): vnd<6> PMID:11793359; vnd<hs.PM> PMID:11793359
- Wnt5 (Wnt oncogene analog 5): Wnt5<400> PMID:21117153

Further genes annotated to more specific terms (121):
vn spen Pvr vvl olf413 pav pnt wwy RhoGAP93B lute hth CycA schmalspur PlexA sas Kr-h1 abs gkt Vav fzr abof run tutl sim Dr
Tace mbc fra Ca-alpha1D spdo Kr fra::robo3 Syx1A Abl Lar mira foi Ppt1 hb Ced-12 csw kub tok PlexB logo loco dib nerfin-1 ctp oc
shot en sbr Stat92E robo3 sro comm SoxN pod1 mas mid pel lola rho Atg1 alpha-Spec jing alphaTub67C ap Galphao Ptr zfh2 noco dock emc
spi kuz spo Tbce Hr3 D stan Sos AGO1 stumps Cyfip Hem Src64B wg repo tgo Reph brk ptc siz arm spg loqs ttk SCAR
lab vcg hbn CadN HSPC300 moch Egfr beta-Spec chs ena inv chic Dscam1 Mtl mmy dode Unc-115a trio Sema1a sad pros
